McGillivray syndrome
Homo sapiens, Enrichr library Rare Diseases GeneRIF Gene Lists

Set type: genes associated with a disease
Resource: https://www.ncbi.nlm.nih.gov/gene/about-generif

Genes (11):
NSD1, CREBBP, ERMARD, EZH2, SRCAP, FGFR2, BAP1, HMGA2, FLNA, NSDHL, SMAD3
